Structure: ommatidium
Species: Drosophila melanogaster
Database: Alliance of Genome Resources curated wild-type expression
Description: One of the facets of the compound eye. It is composed of eight light-sensing photoreceptor cells (photoreceptor cell R1-R8) and accessory cells. There are around 800 ommatidia in each compound eye.
Identifier: FBbt:00004510
Parent terms: is a photoreceptor; is a external sensillum; is a adult head sensillum; part of retina
Child terms with annotated genes: cone cell (42); lens (4); primary pigment cell (20); eye photoreceptor cell (152); dorsal margin ommatidium (6); yellow ommatidium (7); pale ommatidium (4)

Genes expressed here (14):
- primo-2 (primo-2): (pharate adult stage P11, in situ reporter) PMID:10675607; (pharate adult stage P13, in situ reporter) PMID:10675607; 13 more
- sina (seven in absentia): (pupal stage P7, immunohistochemistry) PMID:2146028
- CG15522 (uncharacterized protein): (third instar larval stage, transcript expression) PMID:17553483
- sona (sol narae): (third instar larval stage, in situ reporter) PMID:27535473
- Rab11 (Rab11): (third instar larval stage, immunohistochemistry) PMID:19039786
- pnt (pointed): (larval stage, immunohistochemistry) PMID:8047146; (third instar larval stage, RNA in situ) PMID:12835388
- Mmp2 (Matrix metalloproteinase 2): (wandering third instar larval stage, RNA in situ) PMID:12530966
- rho (rhomboid): (third instar larval stage, immunohistochemistry) PMID:1363086
- primo-1 (primo-1): (pupal stage P6, in situ reporter) PMID:10675607; (pharate adult stage P12(i), in situ reporter) PMID:10675607; 13 more
- CtsL1 (Cathepsin L1): (adult stage, immunohistochemistry) PMID:22426392
- js (jiangshi): (adult stage, in situ reporter) PMID:35595239
- ftz-f1 (ftz transcription factor 1): (pharate adult stage P14, immunohistochemistry) PMID:24611773
- Eip93F (Ecdysone-induced protein 93F): (pupal stage P7, immunohistochemistry) PMID:22308414
- cindr (CIN85 and CD2AP related): (pupal stage P6, RNA in situ) PMID:18362180; (pupal stage P7, RNA in situ) PMID:18362180

Further genes annotated to more specific terms (178):
Rh6, RabX4, Abi, Cds, aos, Rab23, klu, waw, bi, Kap-alpha3, par-6, robo3, Rich, Fatp1, ewg, mspo, Amph, Rab39, CadN, ck, Wnt4, PlexA, Myo61F, aPKC, Pph13,
Rh5, sdk, Rab19, Bdbt, drd, t, sens, Bgb, lama, hbs, Csp, morgue, E(spl)mdelta-HLH, psq, da, Arr2, svp, sns, Ten-m, uzip, RabX5, dac, Rab6, dpr11, Spred,
boss, dve, Actbeta, oc, crb, Appl, Dlip3, sca, Rab3, Syn, Itpr, Xport-A, Bsg, sktl, lz, rst, salm, Khc, kst, Sans, CG7985, spi, fra, cry, Mcm2,
CarT, ss, Rab4, spin, sdt, dpr1, sNPF, B-H1, e, HisCl1, Jra, Sema1a, hth, ro, X11L, ft, ct, bif, sv, Rab9, dlg1, bbg, brp, stan, spg,
Cpr72Ec, crp, Synj, Rab7, Rab8, caps, klg, ktub, jeb, Nrx-1, Rab30, mbl, Clk, Su(H), Act5C, Pect, Rab5, ttk, Cad99C, tgo, Fmr1, nonA, chp, emc, S,
ninaE, mri, Rab35, gogo, mats, Fas2, Rh4, B-H2, so, Delta, gl, Rab1, melt, Rh2, Rh7, wts, fwe, CG14160, faf, fz3, Patj, Rab27, RabX1, Rab2, seq,
rtp, trn, Crys, Rh3, Rab18, elav, RabX6, cdi, Eps-15, Smr, trp, sev, Rab10, ato, RasGAP1, w, retinin, Rab14, Rala, pros, veli, verm, ec, ara, aop,
Cpn, Trl, run
